Organism: Homo sapiens
Source: miEAA, miRTarBase mature

microRNAs (27):
- hsa-miR-6776-5p
- hsa-miR-219b-3p
- hsa-miR-940
- hsa-miR-1293
- hsa-miR-451b
- hsa-miR-4768-3p
- hsa-miR-4696
- hsa-miR-4483
- hsa-miR-6756-5p
- hsa-miR-6893-5p
- hsa-miR-6742-3p
- hsa-miR-363-5p
- hsa-miR-6808-5p
- hsa-miR-6512-3p
- hsa-miR-4432
- hsa-miR-665
- hsa-miR-139-3p
- hsa-miR-6501-3p
- hsa-miR-6766-5p
- hsa-miR-1827
- hsa-miR-6745
- hsa-miR-203a-3p
- hsa-miR-6720-5p
- hsa-miR-302f
- hsa-miR-6849-3p
- hsa-miR-4722-5p
- hsa-miR-6840-3p

microRNA set: ALOX15
